# Niemann-Pick disease type C2

Organism: Xenopus laevis
Source: Alliance of Genome Resources disease annotations
Evidence codes: IEA electronic annotation

A Niemann-Pick disease that has material basis in an autosomal recessive mutation of the NPC2 gene on chromosome 14q24.3.

Associated genes (2):
- npc2.L (Niemann-Pick disease, type C2 L homeolog): implicated via orthology, IEA based on NPC2 (Hsa)
- npc2.S (Niemann-Pick disease, type C2 S homeolog): implicated via orthology, IEA based on NPC2 (Hsa)

Identifier: DOID:0070114
Synonyms: Niemann-Pick disease C2; NPC2; NPC2-RELATED CONDITION
Parent terms: is a Niemann-Pick disease
